# LLC_275, allen brain

Organism: Homo sapiens
Source: Human Reference Atlas ASCT+B tables
Organ: allen brain
References: Siletti, Kimberly et al. 2022. "Transcriptomic diversity of cell types across the adult human brain." bioRxiv. https://doi.org/10.1101/2022.10.12.511898; https://doi.org/10.1101/2022.10.12.511898

Gene markers (4):
- PDGFD (platelet derived growth factor D)
- CA2 (carbonic anhydrase 2)
- SFRP1 (secreted frizzled related protein 1)
- CXCL14 (C-X-C motif chemokine ligand 14)

Located in: gray matter of forebrain
